Gene list: PMC2698645__F2
Species: Homo sapiens
Database: Harmonizome dataset PFOCR Pathway Figure Associations 2023
Description: Simplified schematic representation of the interaction between the mTORC1 and ERK1/2 signaling pathways following muscle contraction and/or insulin stimulation (Pathway Figure Optical Character Recognition, )
Study: PMC2698645
Link: https://pfocr.wikipathways.org/figures/PMC2698645__F2.html
Set type: pathway

Genes (7):
EEF2, EEF2K, MTOR, RHEB, RPS6, TSC1, TSC2
